Organism: Homo sapiens
Source: Enrichr library PFOCR Pathways 2023
Set type: genes read from a pathway figure of a published paper
Resource: https://pfocr.wikipathways.org/

Genes (10):
- BAD (BCL2 associated agonist of cell death)
- BAX (BCL2 associated X, apoptosis regulator)
- BDNF (brain derived neurotrophic factor)
- BRAF (B-Raf proto-oncogene, serine/threonine kinase)
- CRK (CRK proto-oncogene, adaptor protein)
- FRS2 (fibroblast growth factor receptor substrate 2)
- PDGFB (platelet derived growth factor subunit B)
- SHE (Src homology 2 domain containing E)
- SI (sucrase-isomaltase)
- TRAF6 (TNF receptor associated factor 6)

Gene list: PMC6071020 F5
Study: PMC6071020
